Organism: Homo sapiens
Source: Harmonizome dataset PFOCR Pathway Figure Associations 2023
Set type: pathway

Genes (8):
IL18 MYD88 TLR2 TLR3 TLR4 TLR7 TLR8 TLR9

Set: PMC2788936__F3
Signaling and regulation of PRR-induced autophagy (Pathway Figure Optical Character Recognition, )
Study: PMC2788936
Link: https://pfocr.wikipathways.org/figures/PMC2788936__F3.html
